regulation of secondary cell septum biogenesis
Saccharomyces cerevisiae S288C, Gene Ontology annotations

Any process that modulates the frequency, rate or extent of secondary cell septum biogenesis.

Identifier: GO:1903395
Parent terms: is a regulation of cellular component biogenesis; is a regulation of mitotic cytokinetic process
Regulates: regulates secondary cell septum biogenesis
Aspect: biological process
Evidence codes: IMP mutant phenotype

Genes annotated directly (1):
- RHO1 (Rho family GTPase RHO1): involved in, IMP PMID:23878277
